positive regulation of gene expression via chromosomal CpG island demethylation
Xenopus tropicalis, Gene Ontology annotations

An epigenetic gene regulation mechanism that positively regulates gene expression by demethylation of cytosine residues in chromosomal CpG islands. CpG islands are genomic regions that contain a high frequency of the CG dinucleotide and are often associated with the transcription start site of genes.

Identifier: GO:0044029
Synonyms: DNA hypomethylation of CpG island; hypomethylation of CpG island; positive regulation of gene expression via chromosomal CpG dinucleotide demethylation
Parent terms: is a transcription initiation-coupled chromatin remodeling
Aspect: biological process
Evidence codes: IMP mutant phenotype

Genes annotated directly (1):
- tet3 (tet methylcytosine dioxygenase 3): acts upstream of or within, IMP PMID:23217707
